Organism: Caenorhabditis elegans
Source: WormEnrichr library PPI Hubs BioGRID 2018
Set type: interaction partners of the named gene

Genes (9):
cyk-4, F41H10.4, F54D11.4, mua-6, npp-1, rfp-1, rps-3, smn-1, ZK1127.3

Gene set: mrg-1
